Organism: Homo sapiens
Source: ChEA3 tissue library, lung
Content: genes co-expressed with the factor in samples of this tissue

Co-expressed genes (300):
SLC52A2, RCCD1, PTDSS2, ZFTRAF1, BAIAP2L2, B4GALT7, PPP1R14B, MZT2B, SLC33A2, SNRPA, GJD3, BOP1, NLE1, DBNDD1, GLI4, PUF60, ZMYND19, MGAT4B, ECI1, SCRIB, ZNF865, MAP2K2, C8orf82, MAP3K10, IER5L,
MLST8, PYCR3, HSF1, SLC25A10, ZNF598, CDT1, SLC35B2, SCAF1, SLC2A4RG, FBXL19, ZNF787, SNF8, PDF, ZNF768, PGP, MEGF8, UBFD1, ZNF48, TSR3, RPUSD1, MYPOP, PGAM5, FZD2, B3GALT6, FJX1,
TRNP1, GDF1, TMEM250, RABL6, TBL3, TEDC2, MRPS34, TSSK5P, KLF16, TRMT61A, SOX12, PLCD3, DNASE1L2, PPP5C, ISOC2, MRPL12, PRMT1, PFKP, DDX54, LRFN4, THAP4, RECQL4, NAT14, ENDOG, MRM1,
SLC4A2, SAC3D1, ABHD16B, MRGBP, CENPB, LONP1, FBXO17, SMYD5, C19orf47, BYSL, AKT1S1, THEM6, NUMBL, PYCR1, PAGR1, CBX8, TRIM65, TRAF7, YDJC, MPG, NPM3, PVR, TUBB3, ZNF282, LTBR,
SARS2, FBXO46, RPS2, SLC25A22, GFER, POLRMT, IRF2BP1, IFNWP19, ZBTB12, RANGAP1, GPAA1, KEAP1, MVK, UBE2Z, KAZALD1, NR2F6, ALYREF, MANF, SPINDOC, ANTKMT, NUP62, BCAN, TNFRSF12A, TMEM132A, FSCN2,
DMWD, SHMT2, ENTREP3, SLC25A1, ARMC6, LMAN2, KLC2, CTU2, REXO4, NT5C3B, FAM131C, TMEM238, PTOV1, LRRC59, SENP3, CDC34, CCDC106, RNF40, SLC1A5, ZNF653, SAMD1, CDR2L, FAM50A, DDX49, DECR2,
TRIM11, KLHL25, NSDHL, POFUT1, WDR24, CBX4, CITED4, GPS1, POLD1, C1orf35, ZNF517, TKT, CARM1, LRFN3, ZNF205, AIFM2, DVL2, VPS37D, SACK1G, SNORC, ZNF777, FBL, PEX10, SHARPIN, CENPO,
DHRS11, EPHB2, TCFL5, AXIN1, NME2, PRR22, ZFP41, ATAD3A, MZT2A, ZNF668, RNF215, PFDN6, SAE1, B3GAT3, ENTR1, CPTP, GSK3A, TMEM203, YKT6, UBALD1, IFNE, TBC1D10B, MAFG, KCTD17, PACSIN3,
TRIM28, EARS2, TOMM40, HSD17B1P1, MTCL1, TEX22, PXMP2, THAP10, RPL8, OXLD1, GRWD1, GPRIN1, NMT1, CCT7, DHCR7, EPOP, AP2A1, NKX6-1, BOD1, NT5C, SND1, RHBDD3, AEN, GAL3ST1, PIGW,
EEF1D, CYC1, ABTB2, AC112497.1, DOHH, AHCY, SLC27A4, CCDC86, DHX34, PES1, STK32C, UCK2, FIZ1, PSMD3, SPRN, QSOX2, ESRRA, AARS2, NELFB, CAPN15, CNP, LRRC20, RCC1L, SLC39A14, DDX51,
ZNF526, KIF18B, TMEM201, ZC3H3, NUBP2, P3H4, REPIN1, SGTA, KDELR1, PPIB, LARP6, HGS, PGLS, CLN6, ASPHD1, PPP1R3F, NT5DC2, PAK4, MISP, CERS1, ITGB5, RPLP0, PCNX3, PLK1, GALK1,
MRPL28, JPT1, RBM42, CLPTM1, TMUB1, FEN1, GIPC1, U2AF2, SIX5, MEIS3, WDR46, GALE, HOMER3, GMPPB, INTS5, SLX9, RP11-573D15.1, SLC3A2, RPL19, DNAJC22, PRICKLE3, FADS1, RRP36, AIFM1, STOML2

Transcription factor: TIGD5 (tigger transposable element derived 5)
